Organism: Homo sapiens
Source: Enrichr library Rare Diseases GeneRIF Gene Lists
Set type: genes associated with a disease
Resource: https://www.ncbi.nlm.nih.gov/gene/about-generif

Genes (12):
- CYP26B1 (cytochrome P450 family 26 subfamily B member 1)
- CYP2R1 (cytochrome P450 family 2 subfamily R member 1)
- DNMT3B (DNA methyltransferase 3 beta)
- DNMT3L (DNA methyltransferase 3 like)
- MOV10L1 (Mov10 like RNA helicase 1)
- MSH4 (mutS homolog 4)
- NANOS1 (nanos C2HC-type zinc finger 1)
- PYGO2 (pygopus family PHD finger 2)
- STRA8 (stimulated by retinoic acid 8)
- SYCP3 (synaptonemal complex protein 3)
- TAF7L (TATA-box binding protein associated factor 7 like)
- TDRD1 (tudor domain containing 1)

Gene set: Spermatogenesis arrest
